Organism: Homo sapiens
Source: Gene Ontology annotations
Aspect: biological process
Evidence codes: IBA biological aspect of ancestor; IDA direct assay; IEA electronic annotation; IMP mutant phenotype; NAS non-traceable author statement

Genes annotated directly (10):
- STAT3 (signal transducer and activator of transcription 3): involved in, IDA PMID:7568001
- JAK3 (Janus kinase 3): involved in, IDA PMID:7568001
- IL15RA (interleukin 15 receptor subunit alpha): involved in, IMP PMID:15123770; NAS PMID:23104097; IEA; IBA
- IL2RG (interleukin 2 receptor subunit gamma): involved in, IMP PMID:15123770; NAS PMID:23104097
- STAT5A (signal transducer and activator of transcription 5A): involved in, IDA PMID:7568001
- IL2RB (interleukin 2 receptor subunit beta): involved in, IMP PMID:15123770; NAS PMID:23104097; IMP PMID:31040184
- JAK1 (Janus kinase 1): involved in, IDA PMID:7568001
- PLCB1 (phospholipase C beta 1): involved in, IDA PMID:11743656
- IL15 (interleukin 15): involved in, IDA PMID:15123770; NAS PMID:23104097; IDA PMID:24942581; IDA PMID:9097905
- CD4 (CD4 molecule): involved in, IDA PMID:24942581; IBA

Complexes and other annotated entities (1):
- Interleukin-15 receptor-ligand complex: involved in, NAS PMID:23104097

GO term: interleukin-15-mediated signaling pathway
The series of molecular signals initiated by interleukin-15 binding to its receptor on the surface of a target cell, and ending with the regulation of a downstream cellular process, e.g. transcription.
Identifier: GO:0035723
Synonyms: IL-15-mediated signaling pathway; interleukin-15-mediated signalling pathway
Parent terms: is a cytokine-mediated signaling pathway; part of cellular response to interleukin-15
